spindle cell sarcoma
Rattus norvegicus, Rat Genome Database disease ontology annotations

A sarcoma that results in cells that are spindle-shaped. They are usually resistant to radiation therapy.

Identifier: DOID:4235
Synonyms: spindle cell sarcomas
Parent terms: is a sarcoma
Evidence codes: ISO sequence orthology

Genes annotated directly (2):
- Tp53 (tumor protein p53): ISO from ClinVar PMID:12826609
- Nf2 (NF2, moesin-ezrin-radixin like (MERLIN) tumor suppressor): ISO from ClinVar PMID:28890946
